Gene list: Field CA2, stratum oriens
Species: Mus musculus (genes given as human orthologs)
Database: Harmonizome dataset Allen Brain Atlas Adult Mouse Brain Tissue Gene Expression Profiles
Set type: tissue
Association: gene-tissue associations by differential expression of gene across tissues
Measurement: gene expression by in situ hybridization

High expression (233):
CNIH2, ARPC5, FYB2, KLHL27, DOCK4, MRPS24, CSTF2T, DYRK2, SPINK8, GSTO1, ARHGEF26, FIBCD1, ACTR3, TGFB2, RAB5C, RCHY1, FOXG1, MYO3A, THBS4, RGS14, ERCC1, YWHAB, SLC1A1, SLC9A2, ST6GALNAC2,
ZNF277, PKP2, ZNF182, EGLN3, PLXNA1, SLC36A2, ACKR3, CCBE1, ANXA9, STIM2, SEPHS1, UBE2G2, PDHA1, ARHGAP39, FGF5, POLE4, PYGO1, PRKCA, GPT2, CIDEA, LARGE1, COMMD1, PORCN, KSR1, TOMM34,
OSTM1, PFKL, ANTXRL, OCSTAMP, FBRSL1, OLFML2B, CTTN, ARF3, LPAR5, CAMSAP2, PRICKLE2, CCNA1, CHRD, GPR161, SYCE2, KCNJ6, IFNGR2, CERS1, PPM1E, ZBTB6, GBP3, PIGH, IPMK, ITGA7, UNC93A,
TUBGCP2, ZFC3H1, RNF146, MCU, DCTN2, PAF1, PRRC1, CAMK1D, WFDC2, PFN1, CBY3, ELFN2, MSRB2, GSE1, ANXA7, CD47, SEMA3E, EHD3, ZEB2, OGFRL1, FLAD1, ITM2B, ARHGEF25, PJA2, VPS35,
ARL15, PHF20, CCDC73, KIF1C, LPL, TERB1, LCLAT1, NAT14, IGFBP4, OTUD4, PRR14L, MATN2, TLE1, THPO, CLIP1, USP46, CFAP45, SLC26A5, TCF4, CLSTN2, NEUROD6, SKIDA1, RBM22, GRIN2A, CDH11,
PARP1, GNPTAB, BZW1, GPR21, NGF, RAPGEF2, TNRC6C, NAA35, DNAH9, MAS1, IQGAP2, C8orf34, CHRM3, MRPL53, HARBI1, NCOR2, KCNQ2, U2AF2, NCOA1, FAM171B, SSTR4, LRIG2, ULK4, EPHA4, OCIAD2,
TPM3, RNF182, EIF4A1, NRP1, NR3C2, NR4A3, POLL, HUNK, SLC2A6, DSTN, PRKAG2, ZDHHC23, ENSA, TLE4, ACTC1, TCN2, PLPPR1, YEATS2, SH3RF1, PCDH20, LATS2, EIF3G, TMIGD1, FYN, SUSD6,
ANKH, NDST1, CSNK1A1, ADORA1, VIT, CLOCK, ADCY9, SLC9A4, CALHM5, ORAI2, ERRFI1, ZER1, COTL1, FOXN2, SIPA1L3, COMMD3, FER, PPP1R15B, RAB3IP, CAMTA2, GOLGA2, OCA2, CTSC, ZSWIM4, SLC4A7,
DDN, ECHDC2, CCNG2, LRRN2, SEPTIN9, PCK2, EPS15, SUPT6H, DNASE1L2, LY6E, GRID1, LCT, ATP6V1E1, SERTM1, RALGAPA1, GALNT9, RELL1, APH1A, HSD17B4, TMEM72, ANKRD12, BCL9, CHST2, NRCAM, SH3BGRL3,
EFNA3, CCND2, PDE11A, KHDRBS3, QTRT1, ZNF260, HTR3A, AFP

Low expression (224):
SPRYD7, UGT1A4, PLD1, SCGB3A2, KLHL25, LIPF, ITGB3BP, ING5, MEI1, KCTD19, LCP2, SLC8B1, ISL1, ILDR1, GLRA3, FERMT3, SLC10A2, PTGDR2, ZSCAN10, HOXD10, RASA4, HHAT, NRG2, IQCF1, DYNLT5,
RNASE10, BCL2A1, WEE2, SLC6A12, GPR153, LIMS1, PRUNE2, CD48, BMX, EPPIN-WFDC6, MYL9, VAV1, MYOM3, ZNF618, DNA2, DKK1, NPFFR2, TLR2, OGG1, CNTN5, SLC12A1, FAM20C, GCNT2, SLC12A3, PHEX,
MLANA, OR6K2, SNORC, GIPC2, SPAG1, TKTL1, GDF2, LOC102723899, AANAT, ADGRF4, CATSPERB, SPATA20, MMP3, TMEM145, NELL1, NUBPL, IRX2, GPR82, NLRC5, PAX3, CYP39A1, PEAR1, PTGFR, MBD5, FHIT,
CNOT6, NOX1, CHML, S1PR4, PACSIN2, MAPK12, IRX4, IRF1, SENP1, PRLHR, TPO, CRYGS, RPL12, GRIA4, SLC8A3, TNFRSF8, CEACAM20, PADI4, ALMS1, INTS9, BLOC1S4, HUS1, CTNNA3, FABP12, BATF3,
LIPE, SLC6A14, PTDSS2, MRGPRG, SEPTIN10, TAS2R46, MS4A13, NOVA1, SLC10A7, CCR2, GPR75, ANKRD60, CACNG4, OTOP3, TIMM22, DMP1, MTHFD2L, GPR6, SLC9B2, PRSS56, ITIH5, G6PD, FAM209B, ENTPD2, KDELR2,
LIPT1, L3MBTL4, P2RY10, OGFOD3, CCNO, GPR141, PDP2, WNT3, BPIFA1, EEF1AKMT2, CIDEB, OR4K1, VEGFB, BRS3, SFTPC, HOXB13, NAT1, TBC1D4, PKIB, PRDM6, BTC, PDSS2, CAMSAP3, PARD6G, CLTA,
GPR65, KLRD1, HEPHL1, CYTIP, POLK, CAMK2D, LCTL, GOLT1A, UBQLNL, ALDH9A1, C20orf173, ZFHX3, FCGRT, LEF1, ZNF208, ASF1A, PABPC4L, PILRA, TEX36, SPATA22, MYC, PTH, FGF6, FGD6, SLC18A3,
NPHP3, TFPI2, LHX5, TGM6, GUSB, IL33R, TEX47, ZNF627, CSDC2, OR10V1, LPIN1, EVL, PTPN18, TTC39A, PALLD, SHH, MBOAT1, B3GNT5, ARMCX3, EIF2AK1, DDHD1, P2RY2, CIDEC, EMC8, TNFSF13B,
SMCO1, DYNLT2B, OR8I2, TMTC4, GPR119, ALKBH6, SLC22A2, CDH23, YIPF7, GPSM1, ANKRD6, GPX5, TFB1M, KRT26, USP50, ZFP69, SCAPER, ACSM4, SLC13A2, UBD, HAUS4, DPYS, CUX2, TSHZ2
